# DNA-templated transcriptional preinitiation complex assembly (GO:0070897)

Organism: Caenorhabditis elegans
Source: WormEnrichr library Coexpression Predicted GO Biological Process 2018
Set type: genes predicted for the term from their co-expression with genes already linked to it

Genes (41):
ergo-1, rfc-3, crn-1, dscc-1, bub-3, tba-1, ari-1.4, T19H12.2, mcm-10, nasp-2, ify-1, ssup-72, cec-3, rad-51, plk-1, ran-1, mrg-1, H35B03.2, wdr-5.1, efl-1, tsp-12, mdt-8, fzy-1, mcm-7, bath-42,
ung-1, act-2, spt-4, pcn-1, pmlr-1, F56F11.4, lin-53, cdk-1, lin-54, mis-12, mcm-4, dxbp-1, rpa-2, sut-6, zen-4, cyb-1
